Relations of Homo sapiens CHAMP1 in curated interaction databases, through Pathway Commons

CHAMP1 interacts with ADNP (BioGRID) [PMID 24981860]; ADNP2 (BioGRID) [PMID 24981860]; AHDC1 (BioGRID) [PMID 24981860]; ANKRD36B (BioGRID) [PMID 33961781]; APEX1 (BioGRID) [PMID 34079125]; APOC3 (IntAct/BioGRID) [PMID 24981860]; AR (IntAct/BioGRID) [PMID 33640491, 35785414]; BACE2 (BioGRID) [PMID 33961781]; BCAR1 (BioGRID) [PMID 33001583]; BOP1 (BioGRID) [PMID 25825154]; BRD3 (BioGRID) [PMID 31753913]; BRD4 (BioGRID) [PMID 32416067]; C1QTNF7 (BioGRID) [PMID 33961781]; CBX1 (IntAct/BioGRID) [PMID 20850016, 21888893, 24981860, 26496610, 27705803, 35271311]; CBX3 (IntAct/BioGRID) [PMID 20850016, 21888893, 24981860, 26496610, 27705803, 33961781 and 1 more]; CBX5 (IntAct/BioGRID) [PMID 20562864, 20850016, 24981860, 26496610, 27705803, 36129980]; CBX8 (IntAct/BioGRID) [PMID 21282530]; CCDC71L (BioGRID) [PMID 24981860]; CDKN2AIPNL (IntAct/BioGRID) [PMID 26496610]; CFTR (IntAct) [PMID 36012204]; CHAF1A (BioGRID) [PMID 24981860]; CHAF1B (BioGRID) [PMID 24981860]; CHD4 (BioGRID) [PMID 24981860, 32744500]; CIC (BioGRID) [PMID 29844126]; CIT (BioGRID) [PMID 31586073].
CHAMP1 interacts with CUL3 (BioGRID) [PMID 35563538]; DAXX (BioGRID) [PMID 33961781]; DCPS (BioGRID) [PMID 29478914]; DEF6 (IntAct/BioGRID) [PMID 26186194, 28514442, 33961781]; DSN1 (BioGRID) [PMID 24981860]; EEF1E1 (IntAct/BioGRID) [PMID 26496610]; EFTUD2 (BioGRID) [PMID 28515276]; EHMT1 (BioGRID) [PMID 24981860]; EHMT2 (BioGRID) [PMID 24981860]; ESR2 (BioGRID) [PMID 29509190]; EXOC1 (IntAct) [PMID 31413325]; EXOSC4 (IntAct/BioGRID) [PMID 26496610]; F10 (IntAct/BioGRID) [PMID 24981860]; F2 (IntAct/BioGRID) [PMID 24981860]; FTL (BioGRID) [PMID 33961781]; GPSM1 (BioGRID) [PMID 33961781]; GTPBP1 (IntAct/BioGRID) [PMID 26496610]; H2AZ1 (BioGRID) [PMID 35271311]; H2BC10 (BioGRID) [PMID 34079125]; H2BC21 (BioGRID) [PMID 35271311]; H2BC3 (BioGRID) [PMID 27248496]; H2BC4 (BioGRID) [PMID 34079125]; H2BC6 (BioGRID) [PMID 34079125]; H2BC7 (BioGRID) [PMID 34079125]; H2BC8 (BioGRID) [PMID 34079125].
CHAMP1 interacts with H3-3A (BioGRID) [PMID 36089195]; H3-3B (BioGRID) [PMID 36089195]; H3-4 (BioGRID) [PMID 20850016]; H3C1 (IntAct/BioGRID) [PMID 29568061, 36089195]; H3C10 (IntAct/BioGRID) [PMID 29568061, 36089195]; H3C11 (IntAct/BioGRID) [PMID 29568061, 36089195]; H3C12 (IntAct/BioGRID) [PMID 29568061, 36089195]; H3C2 (IntAct/BioGRID) [PMID 29568061, 36089195]; H3C3 (IntAct/BioGRID) [PMID 29568061, 36089195]; H3C4 (IntAct/BioGRID) [PMID 29568061, 36089195]; H3C6 (IntAct/BioGRID) [PMID 29568061, 36089195]; H3C7 (IntAct/BioGRID) [PMID 29568061, 36089195]; H3C8 (IntAct/BioGRID) [PMID 29568061, 36089195]; H4C1 (IntAct/BioGRID) [PMID 24981860, 27248496, 30804502]; H4C11 (IntAct/BioGRID) [PMID 24981860, 27248496, 30804502]; H4C12 (IntAct/BioGRID) [PMID 24981860, 27248496, 30804502]; H4C13 (IntAct/BioGRID) [PMID 24981860, 27248496, 30804502]; H4C14 (IntAct/BioGRID) [PMID 24981860, 27248496, 30804502]; H4C15 (IntAct/BioGRID) [PMID 24981860, 27248496, 30804502]; H4C16 (IntAct/BioGRID) [PMID 24981860, 27248496, 30804502]; H4C2 (IntAct/BioGRID) [PMID 24981860, 27248496, 30804502]; H4C3 (IntAct/BioGRID) [PMID 24981860, 27248496, 30804502]; H4C4 (IntAct/BioGRID) [PMID 24981860, 27248496, 30804502]; H4C5 (IntAct/BioGRID) [PMID 24981860, 27248496, 30804502]; H4C6 (IntAct/BioGRID) [PMID 24981860, 27248496, 30804502].
CHAMP1 interacts with H4C8 (IntAct/BioGRID) [PMID 24981860, 27248496, 30804502]; H4C9 (IntAct/BioGRID) [PMID 24981860, 27248496, 30804502]; HDGFL2 (IntAct/BioGRID) [PMID 26496610, 33961781]; HECW2 (BioGRID) [PMID 24163370]; HMGA1 (BioGRID) [PMID 35271311]; HMGA2 (BioGRID) [PMID 36835656]; HMGN5 (BioGRID) [PMID 35271311]; HSPA8 (BioGRID) [PMID 32687490]; IMMP2L (IntAct/BioGRID) [PMID 31617661]; INIP (IntAct/BioGRID) [PMID 26496610]; JUN (IntAct) [PMID 25609649]; KIF14 (BioGRID) [PMID 31586073]; L3MBTL2 (IntAct/BioGRID) [PMID 24981860]; LRIF1 (BioGRID) [PMID 24981860]; MAD2L2 (IntAct/BioGRID) [PMID 20850016, 21063390, 26496610, 28887307, 29656893, 29789392 and 2 more]; MDC1 (BioGRID) [PMID 22990118]; MGA (BioGRID) [PMID 24981860]; MILR1 (BioGRID) [PMID 33961781]; MIS12 (BioGRID) [PMID 24981860]; MKI67 (IntAct/BioGRID) [PMID 26949251]; MRE11 (BioGRID) [PMID 26344197]; MTSS2 (BioGRID) [PMID 33961781]; MYC (BioGRID) [PMID 30415952, 36424410]; MYCN (BioGRID) [PMID 35013218]; NAA40 (BioGRID) [PMID 33916271].
CHAMP1 interacts with NFATC1 (BioGRID) [PMID 27637333]; NFATC2 (BioGRID) [PMID 27637333]; NSD2 (BioGRID) [PMID 31248990]; NSL1 (BioGRID) [PMID 24981860]; NUCKS1 (BioGRID) [PMID 35271311]; NUMA1 (BioGRID) [PMID 35271311]; NUP43 (BioGRID) [PMID 37689310]; PCGF6 (BioGRID) [PMID 24981860]; PHF19 (IntAct/BioGRID) [PMID 28514442, 33961781]; PIN1 (BioGRID) [PMID 16055720]; PIPSL (BioGRID) [PMID 33961781]; PLEKHA4 (BioGRID) [PMID 31091453]; PMF1 (BioGRID) [PMID 24981860]; POGZ (IntAct/BioGRID) [PMID 20850016, 24981860, 26496610]; PRC1 (BioGRID) [PMID 31586073]; PRKN (BioGRID) [PMID 35256949]; PRPS2 (BioGRID) [PMID 33961781]; RAD18 (BioGRID) [PMID 31076518]; RAD50 (BioGRID) [PMID 26344197]; RBBP4 (BioGRID) [PMID 24981860]; RNF169 (IntAct) [PMID 21252943]; RNF4 (BioGRID) [PMID 29180619]; RPS19BP1 (BioGRID) [PMID 24981860]; SBDS (BioGRID) [PMID 22939629]; SCAI (BioGRID) [PMID 24981860].
CHAMP1 interacts with SENP7 (IntAct/BioGRID) [PMID 27705803]; SGO1 (BioGRID) [PMID 24981860]; SLX4 (BioGRID) [PMID 37071664]; SNCA (BioGRID) [PMID 36634849]; STRAP (BioGRID) [PMID 35831314]; SUMO2 (BioGRID) [PMID 19394292, 32786267]; TBC1D4 (IntAct/BioGRID) [PMID 26496610]; TERF2 (BioGRID) [PMID 26344197]; TERF2IP (BioGRID) [PMID 34079125]; TIPARP (BioGRID) [PMID 35439318]; TMEM171 (IntAct/BioGRID) [PMID 26186194, 28514442, 33961781]; TNNC2 (BioGRID) [PMID 33961781]; TOP1 (BioGRID) [PMID 35271311]; TRIM28 (BioGRID) [PMID 29955894]; TRIM33 (BioGRID) [PMID 31753913]; TRIM67 (BioGRID) [PMID 36215168]; TRPM8 (BioGRID) [PMID 22939629]; TTC4 (BioGRID) [PMID 22939629]; TUBA1A (IntAct/BioGRID) [PMID 29568061]; TXLNG (BioGRID) [PMID 22939629]; USP53 (BioGRID) [PMID 35654790]; VIRMA (BioGRID) [PMID 29507755]; WDR76 (BioGRID) [PMID 27248496]; WIZ (BioGRID) [PMID 24981860]; XRCC6 (BioGRID) [PMID 30585729].
CHAMP1 interacts with ZMYM2 (BioGRID) [PMID 32891193]; ZMYM4 (IntAct/BioGRID) [PMID 26496610]; ZNF408 (IntAct/BioGRID) [PMID 28514442, 33961781]; ZNF428 (IntAct/BioGRID) [PMID 28514442, 33961781]; ZNF460 (BioGRID) [PMID 33961781]; ZNF641 (BioGRID) [PMID 33961781]; ZNF644 (IntAct/BioGRID) [PMID 24981860, 26496610]; ZRANB1 (BioGRID) [PMID 35944360].